Organism: Homo sapiens
Source: ChEA3 tissue library, cervix
Content: genes co-expressed with the factor in samples of this tissue

Co-expressed genes (300):
GSTT4, PADI4, PTPN7, ARHGAP42P4, DEPDC4, ZNF726, RP11-597D13.7, OLA1P2, CCDC28A-AS1, ZNF439, COL9A1, ZNF829, SLC36A2, ZNF20, RP11-1016B18.1, MYL10, NOS2P3, GNGT1, TBC1D27P, ZNF487, ZNF677, ZNF540, CELP, C6orf141, CA5A,
GUSBP5, ZSWIM7, PCDHA9, NPAP1P2, SULT2A1, CTB-134H23.3, SNX29P2, CPAMD8, XXBAC-BCX105G6.12, ZNF250, FTLP10, KCNJ16, AC027612.3, RPS11P6, GP2, TAF8, DTWD2, HERC2P8, LMX1B, RSPH3, CFAP107, HERC2P5, USP9Y, TLR7, RP11-648O15.1,
ZNF432, TBXA2R, ZNF716, POLN, CYCSP35, RP11-231P20.6, GDF5-AS1, RP13-198D9.4, OTUD6A, LRRC37A5P, EXD1, SUN3, DYNC2LI1, PNLIPP1, RP11-229P13.2, NOTO, SLC30A8, AC074019.2, SMIM22, IPO5P1, MTFMT, NLGN4Y, ABCC13, SLC19A3, UGT2A1,
OPA3, OR7E21P, ZFP2, SNX18P14, ZIC4, TIPE3, RP11-74M13.4, CH17-125A10.1, RAC1P4, TTLL10, AC126365.1, MYH4, FAM197Y2, RP3-499B10.3, FAM151B, AC068044.1, KRTAP5-4, RBMXP2, KRT18P51, RP1-140J1.4, MCHR2, KRT8P24, SPTSSB, MYH13, CCDC60,
HNRNPABP1, RP11-417N10.5, DZANK1, ATP12A, RP11-262D11.2, COX18, IFT22, PMCHL2, CLCN3P1, HNRNPA1P43, PPIAP13, SLC17A7, HAVCR1, TUBA5P, RAB36, CTD-2349B8.1, SLC39A5, MDS2, SNX18P12, LGALS14, KNG1, PCDHGA8, GABRB3, COL28A1, GLYATL2,
INSL3, VSIG1, AC092933.4, FHIT, EPHA10, NOXO1, RPL12P42, FREM2, RP11-457M11.6, RP11-805F19.4, SUCLG2P4, FBXL18, RP11-153M7.3, LRRC43, GOLGA2P9, AIRIM, TEKT3, RASL10A, CCDC27, TRPV1, RGS11, DSCAM, CEP112, PRORY, ZNF101,
NRROS, CLUL1, RNF223, WFDC11, GTF2IRD2P1, RAMP3, KCNA7, SEPTIN14, CCDC144NL, P2RX2, C2, SYT5, GNRHR2, TNFSF14, NBEAP1, GFRA1, DMGDH, FAM221A, CLN8, BHMT, PPP1R14BP2, SHANK2, PDE1B, AC138517.6, EEF1A1P5,
LRMDA, SKA2P1, RP11-302B13.1, NSG1, SVIP, RP4-701O16.5, GFRAL, CRCP, RELN, NRL, PCP4, CDC5L, CTB-50L17.14, AC136289.1, ZNF461, RPLP0P2, RP11-756P10.3, PCDH11X, RP11-542C16.2, FAM180A, WDR93, ZNF99, BCAS4, AC145141.1, BDKRB1,
RP11-553P9.1, ABHD1, AC098614.2, LLNLF-173C4.1, NIBAN3, ZNF875, GPR4, AC004076.7, WDR17, SSTR2, ILKAP, DOCK8-AS1, MITD1, AMD1P4, LAMB4, KRT8P18, KCNG4, TRIM69, AS3MT, FSD1, RP11-58E21.1, CFAP299, CHRNA3, KRT8P11, FANCD2OS,
LRRTM4, NWD1, TBC1D22A, ACSBG1, CYP2B6, BCAS1, NPM1P27, TMC1, CTC-429P9.4, AP006285.1, AP006285.2, RIMKLA, DNM1P46, TSLIG3C, ZNF554, CCDC141, CCDC24, ZNF321P, DNAH9, ARL5C, RP4-673D20.3, LRTOMT, RP11-2I17.1, AC111200.2, KANK3,
DMC1, KCNMB2, IQCN, CCL16, LRRC57, KCNK3, AL354828.2, AC000089.3, CCDC150, ZNF114, DEMA1, TRUB2, RP11-455G16.1, AC004953.1, SPATA21, ILDR1, PLEKHM1P1, LYRM4, HTN1, PKNOX1, GABPB2, LRRC25, TSPAN19, DCC, TRAPPC4,
TFF1, GATA3, STARD10, ZNF274, NAP1L1P1, GREB1, KCNJ6, ZNF70, GTF2IRD2, MBD5, TMEM86A, SPN, CATSPER2, UTP11, GTPBP10, POU5F1B, ATP1A4, SAR1B, SRP72P2, SHH, ZNF737, HMGB1P39, ZNF8, CRB3, DAND5

Transcription factor: ZIM3 (zinc finger imprinted 3)
